Organism: Homo sapiens
Source: ChEA3 tissue library, breast
Content: genes co-expressed with the factor in samples of this tissue

Co-expressed genes (300):
FIZ1, BORCS8-MEF2B, ZNF865, TUT1, SIX5, PTOV1, CNKSR1, PNKP, ZNF205, SNAPC4, ZNF653, FASTK, D2HGDH, KPTN, FKBP8, C1orf159, ZBTB48, SAMD10, IRF3, POLRMT, FAAP100, TSC2, TELO2, PPP1R12C, ZNF444,
SPPL2B, NEURL4, IDUA, ANAPC2, ZNF524, SCAF1, FZR1, TP53I13, SYMPK, PIGQ, TMEM259, WDR6, IRF2BP1, MED25, CNPPD1, MIB2, WBP1, ARFGAP1, NPDC1, TAF1C, TRMT2A, BRF1, RHOT2, PNPLA7, WDR24,
RABEP2, UBALD1, FAAH, SF3A2, TRAF2, SH3GLB2, RNF31, SNRNP70, CTBP1, TMEM175, ZNF787, PRR12, DGKQ, SPSB3, SARS2, DCAF15, MZF1, ZC3H3, CAPN10, PLXNB1, SLC2A4RG, APBB3, OBSL1, RBBP8NL, EPN1,
DMPK, TAF6L, ZNF628, SCRN2, OGFR, AP1G2, INTS1, ARMC5, RABL6, DHX34, RP11-680G24.4, XAB2, FBXW5, TLE2, PEX14, RING1, ZNF213, PICK1, FAHD2CP, PAK4, SGSM2, MAPK8IP3, TMEM86B, ATP13A2, ATP13A1,
PACS2, TYK2, PIP5K1C, PPP1R37, BTBD2, MED16, TRAPPC14, ZNF775, ACAP3, CCDC106, CRACR2B, TNK2, WASH7P, RFNG, LMF1, HDAC10, ZNF837, LIME1, GPS1, SSBP4, CACFD1, SHARPIN, MYL5, CLCN7, INPP5E,
NOXA1, PPP1R16A, TNFRSF14, USP20, PPAN-P2RY11, MRPL41, CLASRP, MYO15B, PCYT2, LTBP3, MAP3K11, VPS9D1, ASB16, AKAP8L, PTPN23, NCKAP5L, SHC2, SIRT6, SH3GL1P3, CIC, XRCC3, NISCH, ATG4B, SCAMP4, PRR22,
PFKL, TNRC18, KRABD3, SLC25A29, CPTP, SCNN1D, TBC1D17, ZBTB17, RASSF7, TMUB1, AMDHD2, ZNF497, ZNF316, LRCH4, TUBGCP6, RAB40C, GAA, CDAN1, CAMSAP3, EPS8L1, RP11-514P8.6, WASH3P, TEKTIP1, DPP7, HGS,
CRIPAK, RP11-274B21.3, NR1H2, PIDD1, WASHC1, ALDH16A1, HEXD, ENKD1, MPND, RHPN1, CRIP2, ABHD17A, RTEL1, ZFTRAF1, LIN37, PKN1, SCAP, LRRC56, ROGDI, KCTD17, ZBTB45, TAFAZZIN, MIIP, ARVCF, PHRF1,
TAB1, NOC4L, WASH2P, NAA80, GPAA1, RNPEPL1, SPATC1L, PLPPR2, ATG4D, STK25, PLEKHH3, HSPBP1, MAN2C1, RP4-740C4.5, MAP3K6, DGKD, CAMTA2, SLC26A1, ZFPL1, CEP170B, SPATA2L, EML3, NDOR1, FPGS, UCKL1,
LMF2, GLI4, TBKBP1, GRAMD1A, RTEL1-TNFRSF6B, ZNF446, RHBDF1, CFAP410, TEPSIN, WDR18, INAFM1, TBC1D10B, ZNF282, TECPR1, NELFB, TCEA2, BICRA, MAPK11, E4F1, STK11, DNASE1L2, LRP3, NUMA1, RAB11FIP3, MTA1,
MAP1S, TSSC4, ZBTB7B, ADCK5, TSC22D4, HSF1, AC093838.4, MAU2, MEGF6, HDAC7, CPLX1, CCDC9, STRN4, FHIP2B, HSF4, HIP1R, FAM234A, MAFK, ASPSCR1, AGER, TBL3, MMP25, PHF1, NME3, RUSF1,
RPUSD1, ENTPD6, METTL25B, FBXL19, ARHGEF16, CABIN1, MXD4, MCRIP1, KIF12, SLC38A10, ZNF467, SLX1A, ZNF581, LZTS2, PRR36, EHMT2, FRS3, AGAP3, ACBD4, NAT14, CTU2, INPPL1, MIER2, GGA1, ARHGAP33

Transcription factor: ZNF784 (zinc finger protein 784)
